Organism: Bos taurus
Source: Gene Ontology annotations
Aspect: molecular function
Evidence codes: ISS sequence or structural similarity

Shown not to apply (1):
- GPR37L1: enables, ISS

GO term: prosaposin receptor activity
Combining with prosaposin to initiate a change in cell activity. Prosaposin is the glycoprotein precursor of four cleavage products (saposins A, B, C and D).
Identifier: GO:0036505
Synonyms: prosaposin-activated receptor activity
Parent terms: is a G protein-coupled receptor activity
